# neoplasm of the liver

Organism: Homo sapiens
Source: Harmonizome dataset GWASdb SNP-Phenotype Associations
Set type: phenotype
Association: gene-phenotype associations by manual GWAS curation
Measurement: genetic association by data aggregation from genome-wide association and other genetic association studies

Genes (29):
HLA-DPA1 HLA-DPB1 HLA-DQB2 KIF1B C2 HLA-DQB1 DEPDC5 MICA STAT4 GRIK1 GRIN2A HLA-DQA1 MTMR6 LRP1B EFCAB11 CHD6 ABTB2 BACH2 CD163L1 SYNJ2BP PC THSD7A PODXL ADCY10 CASC15
LINC01621 AJAP1 ZHX2 TMTC1

Link: http://jjwanglab.org/gwasdb/gwasdb2/gwasdb2/go_trait/HP:0002896
